Transcription factor: Satb1 (SATB homeobox 1)
Species: Rattus norvegicus
Database: TFLink, small- and large-scale evidence

Targets (1558):
Naa35, Pabpn1, Tsr1, Rassf3, Actn4, Abcb6, Madd, Wdr83os, Numa1, H2afx, Ccl12, Clptm1, Top1mt, Snx13, Ankhd1, Fam168a, Map4k1, Rad23a, Atf4, Pithd1, Cpsf1, Cfap97d1, Prss51, Hspe1, Rpl23a,
Akt3, Marcksl1, Zfp422, Ndufb3, Cabcoco1, Sertad3, Dtx3l, Kctd5, Fubp1, Plekhj1, Uap1, Chmp7, Trim68, Pip4p1, Poldip3, Cep97, Ndufs7, Cadm2, Ttc38, Or51f4, C11h3orf70, Tsen2, Adk, Atpsckmt, Xpo1,
C1h11orf58, Entrep3, B3galnt2, Arl6ip5, Sqstm1, Zfp869, Spcs2, Atp5f1c, Arl16, Akip1, Dcaf13, Slc16a13, Snx5, Stxbp4, Rbm26, Kif16b, Rasa4, Ech1, Selenoi, Cfap20, Kdm3a, Inafm1, Jarid2, Slc25a4, Orc6,
Ssc5d, Zwint, Shfl, Pmvk, Mtmr10, Ccn1, Jmjd4, Fgfr1op2, Or14a257, Idh3g, Snx27, Cdkal1, Polr3gl, Tfpt, Comtd1, Exoc8, Uqcc6, Pura, Smg7, Timm50, Pals1, Dram1, Slc5a6, Septin7, Polr3d,
Magt1, Ap1g2, Lysmd1, Otulin, Lhx6, Hist1h2bo, Nup62, Gtpbp1, F11r, F2rl1, Smg5, Agfg1, Mterf3, Cnnm2, Zer1, Adnp, Noct, Gtf2a1, Nudt17, Cd28, Iqch, Tmem60, Ggps1, Rprd2, Mllt1,
Hcn4, Mre11, Mob1b, Zfp511, Chaf1a, Ddx41, Qdpr, Ero1b, Mpc2, Jrk, Myzap, Ciao1, Ncln, Ankfy1, Alg2, Mgat4a, Sntb2, Sapcd2, Dhx33, Tmem243, Wtap, Pex11b, Smoc1, Sesn2, Lsm7,
Moap1, Selenom, Rtl9, Egr2, Arf3, Ppp1r9b, Tmem183a, Tas1r2, Pfkfb2, Ireb2, Rfc5, Cdc20, Kif3c, Mmp17, Tdp2, Qars1, Ppm1g, Lrrfip1, Lsm14a, Yeats4, Mgrn1, Snap47, Spdl1, Dhodh, Ofd1,
Ing5, Slc15a4, Mbtps1, Trmt11, Clip1, Atat1, Prkab1, Pyroxd1, Hsdl2, Fem1b, Tmf1, Csgalnact2, St7, Dusp12, Alms1, Nudt2, Garre1, Baiap2, Eloa, Stip1, Pafah1b3, Ppp2r3c, Zkscan2, Rps6ka1, Psmd5,
Dctn2, Lyset, Fbxw5, Josd2, Cct8, Trap1a, Hip1, Uvssa, Tardbp, Xbp1, Prl2b1, Ptgr2, Srsf6, Tvp23b, Ints3, Golga1, Ubr3, Rpl27al3, Sppl2b, Nucleolin, Fam3c, Azin2, Fkbp2, Npm1, Rbm17,
Stard4, Rpl12, Mbd1, Tada3, Slc39a9, Phtf1, Ppm1k, Vps4b, Mvp, Ddost, Sergef, Setd1a, Dmtf1, Pin1, Sem1, Cpsf6, Puf60, Slc38a9, Ppp1r12a, Trmt10a, Mau2, Ash2l, Trim25, Kdm8, Scyl3,
Cnpy2, Zwilch, Dnmt3b, Trmu, Arpc4, Retreg1, Gtf2ird1, Slc39a7, Gin1, Dtx3, Fam8a1, Sephs1, Nfe2l2, Rpp38, Tmem107, Thap11, Adss2, Acsl5, Slfn4, Ogfod1, Pcmtd2, H2ac21, Gast, Yars1, Slc38a6,
Kiaa1191, Cip2a, Card19, Samhd1, Zic5, Rbm28, Odr4, Rnf169, Med1, Caskin2, Dnajb4, Zfp133, Hsbp1, Fkbp3, Hax1, Orc3, Casc3, Nisch, Tbcd, Pigu, Taf1b, Cox11, Usp32, Cxcl1, Nfe2l1,
Gid4, Lrpap1, Nhej1, Gid8, Ints13, Golm2, Azin1, Marchf7, Nae1, Tmem184c, Abi2, Abracl, Exosc1, Pole, Nol9, Zrsr2-ps1, Tle4, Tmem250, Rbx1, Olr1, Ccz1, Pias2, Ric8b, Ect2, Snx29,
Ryk, Pde1c, Eif3d, Tgm2, Trim46, Tsc22d2, Diaph1, Ppfia2, Rab6a, Ppargc1b, Ddx20, Wdsub1, Vamp1, Slc35e4, Naa25, Rrp9, Jmjd6, Ptma, Zfp706, Polr2e, Smc5, Ramac, Rps7, Fuz, Canx,
Mipol1, Pxmp2, Ttc39d, Cdc42se1, Mcm4, Fads6, Tob2, Tubgcp5, C10h17orf100, Alyref, Nanp, Rbm34, Cenpe, H3f3b, Bag6, Trim35, Pde4c, Vom1r81, Cul4a, Lefty2, Ern1, Pot1, Fgf22, Thap1, Tmem14c,
Zc3h18, Ldhb, Stag1, Mcm7, Lonrf1, Selenoh, Cep41, Dmbt1l1, Cep78, Rnf7, Nr2c2ap, B4galt7, Mill1, Rerg, Nup160, Ttc21b, Abi1, Slc25a1, Dcaf1, Herc1, Prrc2b, Rnf149, Plec, Slc46a1, Phrf1,
Dnm2, Uqcc1, Ppp2r5e, Mafg, Sprtn, Meis2, Sdr39u1, Zc3h12a, Zdhhc23, Ube2g2, Eny2, Srsf4, Tubgcp4, Rab15, Rhob, Zfp251, Dnajb9, Sp140, Hcfc1r1, Dffa, Ubn2, Pole4, Lars1, Czib, Tspyl1,
Vipas39, Nup58, Nek8, Slc39a11, Map2k7, Slc25a51, Smpd1, Asph, Amz2, Churc1, Zmym3, Pkn2, Zfp11, Gpr137, Tmem70, Tamalin, Ik, Wdr36, Wdr83, Krt84, Slc14a1, Hlcs, Asap1, Arhgdib, Fth1,
Actl6b, Gsto2, Cfd, Ier3, Nipal2, Cand1, Chkb, Mrpl4, Pdxdc1, Rps11, Ankrd28, Gpatch1, Homer1, Ppfia1, Cenpt, Cct6a, Xpot, Ehd1, Psmb2, Rock1, Timeless, Sncb, Coprs, Ap4m1, Ufsp1,
Stk3, Rab40c, Slc52a2, Leprotl1, Septin6, Lsg1, Laptm4a, Top3b, Slc35d4, Rbbp6, Styxl1, Mtarc2, Xrra1, Dlx4, Paqr7, Tas1r1, Fkbp1a, Alg12, Clasp1, Eif4ebp3, Tcf3, Aagab, Mapre1, Nop2, Mterf1,
Spef1, Cdk12, Nedd9, Sde2, Med25, Phf1, Mapk8ip3, Taok2, Npc1, Ccnk, Sod3, Stat3, Rps15a, Tmem134, Relch, Pabpc1, Cep43, Ccdc92b, Rpap3, Ndufa11, Tuft1, Srp54a, Jag1, Map2k5, Odad3,
Nrp1, Large1, Sys1, Acss2, Prune1, Alg10, LOC100361645, Prkab2, Resp18, Notch2, Dcp1a, Psd, Hyou1, Map2k6, Ciart, Kctd6, Rbl2, Fam149b1, Tsen54, Troap, Dph1, Pnma2, Ints5, Zfp771, Lamp1,
Hnrnph1, Mycn, Tomm70, Usp53, Irak2, Grk4, Radil, Ehbp1l1, Pfn4, Ccnb1, Ndufa2, Sh3bp4, Tomm5, Hbp1, Wbp2, Limk2, Slx4ip, Six4, Ccdc159, Pink1, Meis1, Spats2l, Prdx2, Slc4a10, Exosc6,
Phf21b, Fsip1, Ercc4, Farsb, Potem, Chmp1a, Zfp451, Leng1, Hmmr, Scrib, Slc25a11, Usp47, Golga3, Usf3, Sap18-ps1, Csnk2b, Rapgef6, Shmt2, Tmem185a, Lkaaear1, Aox1, Smndc1, Gale, Ell, Ints9,
Rpl13a, Per2, Spryd3, Mysm1, Pjvk, Agl, Rundc1, Snx16, Kctd19, Kpna2, Arl2, Tmed1, Ppp6c, Mindy3, Tbc1d9b, Cdca7, Rab33b, Nrxn2, Cdc25a, Lsm4, Ggnbp2, P3h4, Ep400, Gdi2, Cep350,
Cryzl1, Ppp1r15a, Nts, Gstm4, Mettl1, Mtfr2, Zfp335, Zkscan1, Id1, Tmco1, Tmem222, Rps2, C10h16orf90, Nup107, Zfp414, Pgam5, Stx16, Nkain4, Lmna, Yod1, Egr4, Tmem131, Nucks1, Gak, Brf1,
Itpr1, Parp9, Sgsm2, Plekho1, Anapc5, Telo2, Scamp5, Marchf6, Rpl23, Rbks, Zfp949, Eef1akmt1, Pitpnb, Rimoc1, Tubb5, Cfap70, Mdh2, Gphra, Aco2, Sft2d2, Agpat5, Xrcc6, Rrm1, Pds5a, Acsl1,
Igsf9, Il31ra, Grb2, Thap2, Crtc3, Kit, Gpr155, Mif4gd, Mob4, Ybx2, Eef1akmt3, Aacs, Srsf7, Stk10, Rpl27a, LOC103695172, Kmt2b, Zfp26, Rrm2, Slain1, Ssr4, Wdr3, Lhfpl7, Zfp90, Kin,
Bod1, Strn, Hibadh, Slc38a7, Fbxo8, Mrps11, Zbtb45, Kif24, Sybu, Ncor2, Ints6, Luc7l2, Trim3, Comp, Rps28, Coq4, Bcat1, Lsm11, 2810025M15Rikl, Agbl5, Tcf25, Ddx59, Actr3, Fbxo4, Mkks,
Anxa10, Pcyt2, Atpaf2, Gtf2i, Ube2v1l1, Galc, Sugp1, Polb, Tmem129, Ptdss1, Bfar, Foxk2, Sec61b, Ift80, Tmem127, Stom, Marchf3, Rnf4, Rpl41, Cdc45, Clba1, Polr2b, Itga10, C10h5orf15, Etf1,
Or8b12, Txnip, Rabac1, Pcyox1l, Exo5, Cog6, Cfl1, Myl6, Rgl2, Tamm41, Pagr1, Wdr24, Ankrd61, Siah1, Ncapg2, Myadml2, Mideas, Nr2c1, Ypel2, Rnf6, Syt12, Ahcyl2, Mapk14, Epcam, Plcb4,
Sod2, Usp5, Hnrnpk, Tab3, Rtel1, Pkd1, 2610008E11Rikl, Nucb2, Gtf3c2, Prdx1, Nck1, Clcc1, C1h11orf98, Wnk1, Ywhaq, Gdap1, Nubp2, Nudt16, Apip, Uchl3, Btbd10, Dcn, Cul3, Nabp1, Rasa1,
Lss, Arsl, Lrfn1, Fhip1b, Ccm2, Eef1a1, Slc35c1, Rps16, Nudt7, Asap3, Dclk1, Mtif2, Eif4a2, Ccnt1, Creb3l1, Top2a, Fbxo10, Ufd1, Parp3, Cox6c, Txndc9, Nup205, Fitm2, Pcgf3, Tpra1,
Aldoa, Becn1, Synpo, Letm2, Spg21, Rpa3, Cstf2t, Rnaseh2b, Zdhhc16, Creld2, Srebf2, Mtrfr, Gstt3, Mettl18, Zscan29, Pnrc2, Etfbkmt, Oaf, Aass, Hmgcl, Ahsp, Eif4a3, Tomm20, Tmem242, Rplp1l3,
Kif5a, Ppme1, Ercc8, Sec24d, Tsnax, Dpy19l1, Tgoln2, Sdc1, Lonp2, Smc4, Poli, Esyt2, Cdca4, Fkbp10, Suv39h1, Ubap2l, Mxi1, Zfp386, Nbas, Bcl7b, Cog8, Tnfaip8l3, Vps37d, Ciapin1, Abhd2,
Lima1, Prorp, Ptpn4, Sf3b1, Gtf3a, Ddb2, Anp32a, Ndufaf2, Dcaf6, Apbb3, P3h3, Spty2d1, Ist1, Nop14, Ube2q1, Tmem38a, Atg12, Tnfrsf12a, Brip1, Dcaf17, Srsf2, Brms1l, Atp6v1f, Sf3a1, Klf16,
Prdm9, Olr1505, Pmm2, Grm2, Fam228b, Aga, Rbm15, Sgk2, Cers2, Rraga, Mcmbp, Ndufa7, Ppp3cc, Gins4, Zfp346, Dus1l, Bdnf, Rxrb, Uba52, Xirp2, Rab11fip4, Mthfd2, Sp6, Polr2m, Zfand3,
Rasl11a, Pold1, C2cd3, Atg16l2, Tmem151a, Prmt3, Cops9, Vdr, Lsm3, Cnpy3, Drc4, Cdk5rap1, Rwdd1, Pex16, Micu2, Esrra, Prpf4b, Cactin, Spc25, Plppr3, Helz2, C1h19orf81, Atp5f1d, Mtfr1l, Dtnb,
Ift27, Patl1, Fdps, Papola, Prkci, Rnaseh2a, Dhx9, C10h17orf58, Cct5, Cd59b, Nol11, Vps52, Sidt2, Dhx8, Slamf7, Supt5h, Tyw5, Rabggtb, Mad1l1, Tmem209, Stx6, Ccnt2, Slc35b1, Irak4, Tnip1,
Gpr88, Ppip5k2, Rmnd5a, Nr4a2, Ap3s1, Ddhd2, Acot13, Ube3a, Ncaph2, Rims3, Hnrnpa1, Cog4, Zfyve21, Eef1akmt2, Wnk3, Rexo1, Slc2a5, Sf3b2, Smim7, Fpgt, Mcoln1, Nucb1, Pank3, Apmap, Etfa,
Sbf1, Med24, Lsm14b, Krtap13, Ndufb9, C3h11orf91, Chic2, Tex46, Lgr4, Sc5d, Brd10, Mllt11, Sf3b3, Cog2, Mrps34, Exosc10, Lix1, C3h9orf78, Slc25a39, Klf6, Prkg2, Evi5l, Prkdc, Scnm1, Rpl10a,
Wdr55, Tmx4, Fat1, Pxdc1, Zgpat, Rpl15, Smdt1, Rnf44, Rnf144b, Phf5a, Mrpl57, Timmdc1, Cd2ap, Ptges3, Ttc32, Mtnap1, Srp19, C10h1orf35, Raf1, Cpsf2, Ccm2l, Gatad2b, Mavs, Khsrp, Zbtb7b,
Rab4b, Cdca3, Tbx3, Bbs9, Prmt5, Zfp326, Gm3045l, Cmip, Dnah5, Rbm4b, Tex14, Dclre1c, Srpk2, Arl10, Pcgf6, Nog, Lrriq3, Hspd1, S100pbp, Pno1, Erh, Yipf2, Banp, Cpne3, Rab3ip,
Snx17, Rps6kb1, Noa1, Srrm1, Spopl, Ide, Ada, Ska3, Tm9sf3, Ethe1, Capza2, Gemin7, Eya3, Clvs2, Ak3, Wdr48, Pum2, Emg1, Bola1, Chek1, Wdr4, Sf3a2, Dynlrb1, Prrg4, Dcaf4,
Pdcd5l1, Prr13, Adrm1, Spsb3, Mtnd1, Fastk, Hcfc2, Slc25a3, Entpd3, Nsa2, St3gal1, Macrod1, Epn2, Tsnaxip1, Plxna2, Cby1, Slc35b4, Clec2d2l1, Hspa4l, Tp53rka, Bhlhe40, Cfap410, Ccne2, Tmem201, Oat,
Crebzf, Ago1, Aig1, Utp3, Crnn, Ssr1, Psmd3, Arhgap35, Phtf2, Nip7, Pcf11, Farsa, Spata9, Crnkl1, Rere, Dguok, Ropn1l, Slc25a10, Upf3b, Gpr162, Shank1, Mppe1, Nop58, Ssmem1, Knstrn,
Ldhd, Harbi1, Caps2, Mtch2, Fxr2, Ahsa1, Me2, D2hgdh, Alkbh4, Yars2, Eme1, Gfm2, Ssbp1, Sec23ip, Med31, Cfdp1, Ppp4r3b, Ccdc62, Fam53a, Slc35a1, Abhd14a, Spint2, Slc12a2, Cdk7, Rnf167,
Pdlim3, Ube2m, Grk6, Usp8, Lsmem1, Adsl, Rplp0, Rad54l, B3gat3, Pde6h, Thoc2, Ilf3, Ints10, Uchl5, Smad1, Trmt5, Osbp, Arfrp1, Hsf2, Ptpmt1, Metap1d, Atraid, Ppil3, Vps35, Lsm8,
Tbl2, Pdss1, Smad4, Mdn1, Zbtb7a, Syvn1, Frmd6, Zfp91, Psmd9, Tbc1d22al, Adgrg1, Rasal2, Gpn1, Acp5, Fadd, Crip2, P4hb, Stn1, Dars1, Arl14ep, 2700097O09Rikl, Uba7, Lmf2, Mrps7, Flad1,
Tmem33, Snd1, Sec14l1, Tmem144, H2az1, Haspin, Phlpp1, Denr, Ankrd49, Ube2a, Ccl27, Polr2d, Cwf19l2, Mtnd2, Abtb1, Gxylt1, Slc35a4, Prpf3, Micu3, Nek1, Snrnp27, Gdap2, Hif3a, Flt3lg, Taf3,
Sin3b, Dync1i2, Atp5f1b, Pla2g10, Phf12, Ampd2, Arhgap32, Atf7, Dcph1, Smarca5, Hdip1, Mgme1, Ifrd2, Dnajc2, Prpf31, Tars3, Mnd1, Coq9, Sec23b, Vars1, Desi2, H4c2, Golim4, Ggt7, Rps3a,
Spryd4, E2f3, Tbc1d22a, Snrnp200, Washc5, Slc33a1, Ifrd1, Plk2, Limk1, Tmem18, Sprr3, Slc3a2, Mettl5, Nelfa, Tmem161a, Edrf1, Ppia, Shprh, Sbno1, Copb1, Them4, Golga7, Cyb5r1, Gphb5, Uqcrc1,
Rpl26, Bsg, Fzd6, Dmxl1, Nmnat1, Map2k2, Agbl3, Sf3b4, Rpa1, Fbxo33, Errfi1, Ddx27, Ogg1, Pdhx, Tnnc1, Klf5, Mrpl37, Kifc2, Pdcd6ip, Sh2b1, Ctcf, Sh3d19, Wdpcp, Phf7, Bzw1,
Ift38, Nabp2, St6galnac6, Ccdc50, Hnrnpdl, Prdx4, Cnbp, Ppfia3, Tapt1, Tent2, Oard1, Bcl2, Pnrc1, Coxfa4, Hnrnph3, Hoxd9, Nprl3, Slc33a2, Scnn1g, Dnttip2, Nr4a3, Aip, Ate1, Slc25a32, Dnajc27,
Anapc11, Tmem273, Gmcl1, Tmem205, Pigy, Eaf2, Drg1, Mrps25, Uso1, Mettl16, Lrrc58, Fam177a1, Arf5, Taar7b, Smarcd3, Prkra, Nxph4, Smc1a, Or10a3, Nptn, Upf1, Hspa4, Nop56, Nkrf, Pcm1,
Gga3, Pik3r2, Trib3, Phf11, Matr3, Gtf2e2, Bms1, Zfc3h1, Gpank1, Plod3, Ulk2, Lrrc73, Cd2bp2, Phb2, Tmem41b, Fem1a, Mfhas1, Kifbp, Ndufaf7, Slc16a1, Prps1l3, Igsf9b, Rcn1, Phactr4, Mfsd12,
Exosc2, Dynlt1, Dnajc13, Mob1a, Cse1l, Fmc1, Polq, Fscn1, Hsd17b12, Arpp19, Taf13, Saxo2, Rpl4, Marcks, Uhrf2, Cacybp, Ginm1, Gykl1, Pah, Mrpl58, Mnat1, Cpeb2, Gsto1, Cblb, Acyp2,
Trim37, Krr1, Grb10, Snx11, Pik3ip1, Nudcd1, Ndufv3, Calr3, Ribc1, Psmb8, Megf10, Recql5, Lrpprc, Wwc1, Iffo2, Mterf4, Tcea1, Dohh, Ociad1, Atic, Mbd6, Ppp2r2c, Pnpla6, Rfk, Cfap298,
Arhgap26, Mrpl13, Fancg, Ypel3, Hs3st6, Rsl1, Bco2, Rars2, Msantd4, Xpc, Tatdn2, Avl9, Taf1d, Cinp, Eif3c, Tubb3, Kmt5c, Kiz, Akr1a1, Znhit1, Ccdc136, Mrps14, Zfp821, Hexim1, Nmd3,
Or11g27, Rhpn1, Dnaaf10, Mfsd11, Ro60, Sirt2, Thop1, Lyrm7, Gramd1c, Gnb2, Zfp787, Vmac, Copz2, Ipo9, Kif3b, Pfkm, Epn1, Chrd, Ptk2, Trub2, Rnf114, Zcchc17, Mrpl27, Prep, Smchd1,
Bad, Wdr6, Sf3b6, Camk2d, Babam2, Krtcap2, Akap11, Rcan1, Ahcyl1, Qrich1, Gpr12, Usp21, Ube3c, Ncapg, Smarcd2, Fbxo46, Rad52, Clk3, Pop7, Atxn10, Stard13, Hspa9, Mkrn2, Dusp6, Spata33,
Dcaf7, Atp5po, Ahctf1, Hnrnpa0, Ttc14, Steep1, Hbs1l, Shc1, Atf2, Rpl9, Ppp1cb, Tmem186, Vdac3, Slc25a40, Ptprn, Slc2a12, C17h10orf67, Trim47, Arhgdia, Trim65, Micos10, Mtdh, Ift74, Tbc1d20, Flvcr1,
Srsf10, Iqcb1, Creb1, Prpf8, Klf10, Rpl7l1, Stx4, Ext2
